Relations of Homo sapiens ARHGAP6 in curated interaction databases, through Pathway Commons

ARHGAP6 interacts with HNRNPL (BioGRID) [PMID 28611215]; LNX1 (BioGRID) [PMID 22889411]; MAP1LC3A (IntAct/BioGRID) [PMID 35044719]; NEK4 (IntAct/BioGRID) [PMID 25798074]; RAD23A (BioGRID) [PMID 19292762].